# guanyl nucleotide binding

Organism: Macaca mulatta
Source: Gene Ontology annotations
Aspect: molecular function
Further genes annotated only to more specific terms: 331
Evidence codes: IEA electronic annotation

Binding to a guanyl nucleotide, consisting of guanosine esterified with (ortho)phosphate.

Genes annotated directly: enables, IEA (16):
- LOC694289
- GNAI3 (G protein subunit alpha i3)
- GNAZ (G protein subunit alpha z)
- GNAQ (G protein subunit alpha q)
- GNAI2 (G protein subunit alpha i2)
- GNAT3 (G protein subunit alpha transducin 3)
- GNAT2 (G protein subunit alpha transducin 2)
- GNAO1 (G protein subunit alpha o1)
- GNA15 (G protein subunit alpha 15)
- GNA12 (G protein subunit alpha 12)
- GNA13 (G protein subunit alpha 13)
- GNA11 (G protein subunit alpha 11)
- GNAT1 (G protein subunit alpha transducin 1)
- GNAI1 (G protein subunit alpha i1)
- GNA14 (G protein subunit alpha 14)
- GNAL (G protein subunit alpha L)

Identifier: GO:0019001
Parent terms: is a purine nucleotide binding
Child terms with annotated genes: guanyl deoxyribonucleotide binding (1); guanyl ribonucleotide binding (346)
